Imago
Homo sapiens, Enrichr library Jensen TISSUES

Set type: genes or proteins expressed in a tissue or cell type
Resource: http://tissues.jensenlab.org/

Genes (9):
ALPP, CES5A, DUT, EML1, MRRF, PARVA, PRNA, SHKBP1, THEM5
